DrugBank Drug Targets
Organism: Homo sapiens
Source: Harmonizome
Sets of proteins targeted by drugs by manual literature curation

## N-Propargyl-1(S)-Aminoindan
Genes: MAOB

## 1,2-Diacyl-Sn-Glycero-3-Phosphoinositol
Genes: PITPNA

## 1-Hydroxyamine-2-Isobutylmalonic Acid
Genes: MMP8

## AMPA
Genes: GRIA2

## Pancuronium
A steroid ester in which a 5alpha-androstane skeleton is C-3alpha- and C-17beta-disubstituted with acetoxy groups and 2beta- and 16beta-disubstituted with 1-methylpiperidinium-1-yl groups. It is a non-depolarizing curare-mimetic muscle relaxant. (Chemical Entities of Biological Interest Ontology, CHEBI_7907)
Genes: BCHE, CHRM2, CHRM3, CHRNA2, SLC22A1, SLC22A2

## CP-4055
Genes: DCK

## DG051
Genes: LTA4H

## Carboxyatractyloside
Genes: SLC25A4

## CTI-01
Genes: HMGB1, TNF

## 2',3'-Dehydro-2',3'-Deoxy-Thymidine 5'-Triphosphate
Genes: NME1

## LE-SN38
Genes: TOP1

## RU78783
Genes: SRC

## 5-(AMINOCARBONYL)-1,1':4',1''-TERPHENYL-3-CARBOXYLICACID
Genes: DHODH

## Metyrosine
Genes: TH

## FR239087
Genes: ADA

## Ifosfamide
The simplest member of the class of ifosfamides that is 1,3,2-oxazaphosphinan-2-amine 2-oxide substituted by 2-chloroethyl groups on both the nitrogen atoms respectively. It is a nitrogen mustard alkylating agent used in the treatment of advanced breast cancer. (Chemical Entities of Biological Interest Ontology, CHEBI_5864)
Genes: CYP2A6, CYP2B6, CYP2C18, CYP3A7, PTGS1

## Piretanide
Genes: SLC12A1

## Hydroxyaminovaline
Genes: MMP13, MMP3

## BIA
Genes: COMT

## 6-Phosphogluconic Acid
Genes: GPI, PGD

## Ethopropazine
Genes: BCHE, CHRM1, CHRM2, GRIN3A

## Halobetasol Propionate
Genes: NR3C1, SERPINA6

## Fica
Genes: CASP7

## intranasal apomorphine
Genes: DRD1, DRD2

## Acarbose
A tetrasaccharide derivative consisting of a dideoxy-4-{[4,5,6-trihydroxy-3-(hydroxymethyl)cyclohex-2-en-1-yl C7 cyclitol moiety [called valienol (or valienamine)] linked via nitrogen to isomaltotriose. (Chemical Entities of Biological Interest Ontology, CHEBI_2376)
Genes: AMY2A, GAA, MGAM, SI

## P1-(5'-Adenosyl)P5-(5'-Thymidyl)Pentaphosphate
Genes: DTYMK

## Polythiazide
Genes: SLC12A3

## Ulapualide A
Genes: ACTA1

## Kifunensine
Genes: MAN1B1, MAN2A1

## Debromohymenialdisine
Genes: CLK1, TNK2

